MP_DECREASED_SUSCEPTIBILITY_TO_AUTOIMMUNE_DISORDER
Mus musculus, MSigDB 2026.2.Mm, Mammalian Phenotype Ontology

reduced likelihood that an organism will develop disease characterized by production of antibodies that react with host tissues or immune effector cells that are autoreactive to endogenous peptides

Exact source: MP:0005351

Members (176):
Syvn1, Ghr, Rorc, Gpr174, Nlrp3, Ghrhr, Skap2, Traf3ip2, Il21, Gt(ROSA)26Sor, Rel, Ccl2, Pglyrp2, Clec4d, Ptgs2, Ptgs1, Nfkb1, Tasl, Il17c, H2-K1, C3ar1, Zranb1, Stk17b, Mpg, Tnfsf4,
Zfp36, Ctsb, Dusp2, Rasgrp4, Bcl3, Spn, Usp15, F2rl1, Tlr9, Prf1, Tbx21, Stat6, Il13, Mospd2, 1700016L21Rik, Ccr6, Fcgr3, Pik3cg, Bmx, C3, Btk, Alox5ap, Tarm1, Aif1, Dock8,
Il27ra, Il4, Plcg2, Irf1, Tnf, Il1b, Ksr1, Rpl13a, Pdcd4, H2-Ab1, Arid5a, Il17f, Dusp10, Alox5, Ifngr1, Dnase1, Nod2, Ccl4, Ciita, Irak1, Cxcr2, Il23r, Nlrp10, Cd276, Tlr4,
Adam8, Gpsm3, Il6, Cfb, Csf2, Ifngr2, Nfkbib, Il21r, Crh, Rftn1, Pik3cd, Ighm, Pla1a, Cd69, Zap70, B2m, Stat4, H2-D1, Clec5a, Ccr1, Ninj1, Ccr8, Il17a, Slc5a2, Ica1,
Itgax, Il23a, Tyk2, Clec4e, Prkcq, Coro1a, Cd4, Spp1, Mir155, Dgkz, Tnfsf13, F2, Ins1, Adamts5, Batf, Map4k3, Nek7, Tnfrsf1a, Mertk, Nfatc1, Myd88, Tnfsf15, Cd5, Lta, mt-Nd2,
Fcgr4, H2-DMa, Fas, Ghrh, Cd28, Cdkn1a, Fcgr1, Il1r1, Vdr, Ndst2, Cd44, Cd86, Ctsl, Acan, Shcbp1, Slc1a5, Bcl2l1, Cd74, Ltb4r2, Cd40lg, Pla2g4a, Ifng, Ctss, Socs1, Hrh3,
Kit, Cfp, Tyrobp, Slamf9, Dock10, Flicr, Mmp9, Ptger4, Panx3, Ephb6, Mmd, Fcer1g, Clec1a, Tpsb2, Cd1d1, H2-T23, Icos, Mog, Slfn8, Tnfrsf1b, Sell, Plau, Ltb4r1, Ccr2, Ern1,
Il17rc
